# cell proliferation in external granule layer

Organism: Mus musculus
Source: Gene Ontology annotations
Aspect: biological process
Evidence codes: IDA direct assay

The multiplication or reproduction of neuroblasts resulting in the expansion of a cell population in the external granule layer of the hindbrain. The external granule layer is the layer that originates from the rostral half of the rhombic lip in the first rhombomere.

Genes annotated directly (1):
- Shh (sonic hedgehog signaling molecule): acts upstream of or within, IDA PMID:10970885

Further genes annotated to more specific terms (6):
Atf5 Gbx2 Psmg1 Rere Rora Zfp423

Identifier: GO:0021924
Parent terms: is a cell proliferation in hindbrain
Child terms with annotated genes: cerebellar granule cell precursor proliferation (7)
